infantile myofibromatosis 1
Rattus norvegicus, Rat Genome Database disease ontology annotations

An infantile myofibromatosis that has material basis in heterozygous mutation in the PDGFRB gene on chromosome 5q32.

Identifier: DOID:0070666
Synonyms: IMF1
Parent terms: is a autosomal dominant disease; is a infantile myofibromatosis
Evidence codes: ISO sequence orthology

Genes annotated directly (2):
- Notch3 (notch receptor 3): ISO from ClinVar
- Pdgfrb (platelet derived growth factor receptor beta): ISO from OMIM; ISO from ClinVar PMID:12181311
